# calcium-independent cell-cell adhesion

Organism: Mus musculus
Source: Gene Ontology annotations
Aspect: biological process
Evidence codes: IBA biological aspect of ancestor; IDA direct assay; ISO sequence orthology; ISS sequence or structural similarity; TAS traceable author statement

The attachment of one cell to another cell via adhesion molecules that do not require the presence of calcium for the interaction.

Genes annotated directly (6):
- Cldn2 (claudin 2): involved in, IDA PMID:10508613; IBA
- Cldn3 (claudin 3): involved in, IDA PMID:10508613
- Cadm1 (cell adhesion molecule 1): acts upstream of or within, IDA PMID:12202822
- Cldn1 (claudin 1): involved in, IDA PMID:10508613; IBA
- Esam (endothelial cell-specific adhesion molecule): acts upstream of or within, TAS PMID:11847224
- Dscaml1 (DS cell adhesion molecule like 1): acts upstream of or within, ISO PMID:11453658

Genes annotated directly: involved in, ISS (17):
Cldn10, Cldn11, Cldn12, Cldn14, Cldn15, Cldn16, Cldn17, Cldn18, Cldn19, Cldn22, Cldn23, Cldn4, Cldn5, Cldn6, Cldn7, Cldn8, Cldn9

Identifier: GO:0016338
Parent terms: is a cell-cell adhesion
